Hereditary amyloidosis
Homo sapiens, Enrichr library Rare Diseases GeneRIF Gene Lists

Set type: genes associated with a disease
Resource: https://www.ncbi.nlm.nih.gov/gene/about-generif

Genes (98):
- ABCC6 (ATP binding cassette subfamily C member 6)
- ADA2 (adenosine deaminase 2)
- ADIPOQ (adiponectin, C1Q and collagen domain containing)
- AGT (angiotensinogen)
- APCS (amyloid P component, serum)
- APOA1 (apolipoprotein A1)
- APOC3 (apolipoprotein C3)
- APOE (apolipoprotein E)
- APP (amyloid beta precursor protein)
- AR (androgen receptor)
- B2M (beta-2-microglobulin)
- C1QA (complement C1q A chain)
- C1QB (complement C1q B chain)
- C1QC (complement C1q C chain)
- CASP1 (caspase 1)
- CCL2 (C-C motif chemokine ligand 2)
- CD14 (CD14 molecule)
- CHST6 (carbohydrate sulfotransferase 6)
- CLU (clusterin)
- COMT (catechol-O-methyltransferase)
- CPB2 (carboxypeptidase B2)
- CRP (C-reactive protein)
- CRYAB (crystallin alpha B)
- CST3 (cystatin C)
- ELANE (elastase, neutrophil expressed)
- EPO (erythropoietin)
- FGA (fibrinogen alpha chain)
- FGB (fibrinogen beta chain)
- FGG (fibrinogen gamma chain)
- FURIN (furin, paired basic amino acid cleaving enzyme)
- GSN (gelsolin)
- HAMP (hepcidin antimicrobial peptide)
- HSPA5 (heat shock protein family A (Hsp70) member 5)
- HSPB8 (heat shock protein family B (small) member 8)
- HTRA1 (HtrA serine peptidase 1)
- IAPP (islet amyloid polypeptide)
- ICAM1 (intercellular adhesion molecule 1)
- IGKV@ (immunoglobulin kappa variable cluster)
- IGLV@ (immunoglobulin lambda variable cluster)
- IL1B (interleukin 1 beta)
- IL1RN (interleukin 1 receptor antagonist)
- IL31 (interleukin 31)
- IL31RA (interleukin 31 receptor A)
- IL6 (interleukin 6)
- ITM2B (integral membrane protein 2B)
- KIR2DS2 (killer cell immunoglobulin like receptor, two Ig domains and short cytoplasmic tail 2)
- LECT2 (leukocyte cell derived chemotaxin 2)
- LEP (leptin)
- LGALS3 (galectin 3)
- LGALS7 (galectin 7)
- LOX (lysyl oxidase)
- LRPAP1 (LDL receptor related protein associated protein 1)
- LYZ (lysozyme)
- MAPK3 (mitogen-activated protein kinase 3)
- MAPT (microtubule associated protein tau)
- MAZ (MYC associated zinc finger protein)
- MBP (myelin basic protein)
- MEFV (MEFV innate immunity regulator, pyrin)
- MICA (MHC class I polypeptide-related sequence A)
- MMP14 (matrix metallopeptidase 14)
- MPO (myeloperoxidase)
- MVK (mevalonate kinase)
- NAMPT (nicotinamide phosphoribosyltransferase)
- NFKB1 (nuclear factor kappa B subunit 1)
- NLRP2 (NLR family pyrin domain containing 2)
- NLRP3 (NLR family pyrin domain containing 3)
- NOTCH3 (notch receptor 3)
- NPPA (natriuretic peptide A)
- OSMR (oncostatin M receptor)
- PARK7 (Parkinsonism associated deglycase)
- PCDH10 (protocadherin 10)
- PRNP (prion protein (Kanno blood group))
- PSEN1 (presenilin 1)
- PSEN2 (presenilin 2)
- PYCARD (PYD and CARD domain containing)
- RBP4 (retinol binding protein 4)
- RET (ret proto-oncogene)
- RETN (resistin)
- SAA1 (serum amyloid A1)
- SAA2 (serum amyloid A2)
- SERPINE1 (serpin family E member 1)
- SFTPC (surfactant protein C)
- SLC6A4 (solute carrier family 6 member 4)
- SNCA (synuclein alpha)
- SPAST (spastin)
- STT3B (STT3 oligosaccharyltransferase complex catalytic subunit B)
- TACSTD2 (tumor associated calcium signal transducer 2)
- TGFBI (transforming growth factor beta induced)
- TGM2 (transglutaminase 2)
- TLR2 (toll like receptor 2)
- TLR4 (toll like receptor 4)
- TNF (tumor necrosis factor)
- TNFRSF1A (TNF receptor superfamily member 1A)
- TTN (titin)
- TTR (transthyretin)
- UCHL1 (ubiquitin C-terminal hydrolase L1)
- VIP (vasoactive intestinal peptide)
- VPS35 (VPS35 retromer complex component)
